Organism: Homo sapiens
Source: Harmonizome dataset TargetScan Predicted Conserved microRNA Targets
Set type: microRNA
Association: target gene-microRNA associations predicted using conserved miRNA seed sequences
Measurement: association by computational motif search

Genes (154):
NF2 PRKCE FAM120A BCL2L15 SUZ12 AKT3 DCAF7 HS3ST4 LARS1 PTPDC1 MAP2 PTPRD FBLN5 RNF38 PDCD2 MAP3K7 CPEB3 TBX18 TLE4 WDR48 ZBTB10 LRRC8D PIK3R1 LIMS2 PRDM4
GAPVD1 WDR26 KCNAB1 MYLK4 VAT1L GFRA1 BBX SRPRA STEEP1 AGAP3 CALML4 SLTM PCDH19 PTP4A2 SEPHS2 GSE1 DHX40 NCOA1 PTPN11 ZNF24 MED14 CBFA2T2 DHH RAB11A YOD1
SMC1A DYNLL2 KIRREL1 STAG3L4 IMPDH1 PPP1R18 PDSS2 NIPA1 EPS15 CENPO FOXO4 HFE PITPNM2 ADAM12 CNST LIX1 CLYBL MEIS1 TPM3 CALM1 TMED10 CANX UBE2B SLC30A7 DCUN1D4
JMY CBL SYT11 CCNT2 PECAM1 FBXL20 THSD7A RORA DCLK2 RAPGEF2 ZNF652 SH3BP5L E2F4 RPP14 HAPSTR1 TDRD1 TMCC1 DAAM2 SPTBN4 XYLT1 CPEB2 FBLIM1 TARDBP SP7 CCL22
PLEKHA8 CTIF CYB5D1 KIF2A RBMS3 AREL1 GNA13 CREB1 SMG1 B4GALT5 NRXN2 ONECUT2 CCNL2 SLC36A2 SHISA6 SETD6 MBNL1 MN1 ZKSCAN1 YIPF6 AAK1 ZDHHC21 LINC03122 ANKH CHST3
RTL10 ULK2 HOOK3 ACVR2B TTBK1 CCND1 FNIP1 NFIB RNF169 FOXP2 ATG7 SP3 SRRM4 CUX1 SRGAP3 IL6ST FHDC1 FOXN3 NEGR1 XPO4 ZXDC THRB SEC14L5 GIGYF2 INO80D
CDON CAPRIN1 UTP25 PRICKLE2

Set: hsa-miR-3614-3p
Link: http://www.targetscan.org/cgi-bin/targetscan/vert_70/targetscan.cgi?mirg=hsa-miR-3614-3p
